Transcription factor: AHR (aryl hydrocarbon receptor)
Species: Homo sapiens
Database: ChEA3 tissue library, urinary
Content: genes co-expressed with the factor in samples of this tissue

Co-expressed genes (300):
TC2N, TET2, RP11-274B21.1, IKZF2, REL, ARHGAP32, RP11-507K12.1, TBX3, ATP8B1, NCOA3, ADAM10, SPG11, OXR1, VPS13C, SLC38A2, RP11-393I2.2, SERINC5, MAP3K5, ETV6, MAST4, SIDT1, RP11-332O19.2, TMEM87B, NIPAL2, CCSER1,
USP31, ZNF217, NF1, VPS13B, ELK4, KMT2C, ARAP2, ZNF737, RABGAP1L, POF1B, BRAF, KLF3, ZDHHC20, RP11-420A21.1, RP11-705C15.2, RALGAPB, SGPL1, ZNF440, LNPEP, SPIDR, LPP, MPZL2, ARFGEF1, VCPIP1, RAPH1,
TMEM154, RPL9P30, AGR2, CROT, OMG, CRIPTOP5, GCSAML, ZNF680, PTK2, PPARG, RP11-351O1.4, ZNF292, ZNF436, ZNF160, ZNF41, USP34, AP004289.2, RNF19A, ERCC6, KLF5, TCP11L2, FRYL, TIGD1, ARFGEF2, FNDC3B,
RP5-1049G16.4, MCTP2, ARFGEF3, SPATA31G1, DGKH, RP11-56B16.1, ZNF600, TANC2, RP11-22C11.1, CENPUP2, ATP11B, ZNF91, BNIP3P42, CYP19A1, ZNF808, INPP4B, GS1-165B14.2, SCAF11, DAPP1, GRHL2, NFAT5, RP11-22B10.3, SMG1, EHF, USP15,
SLFN5, ATOSA, RNF213, PARP4, PIK3C2B, RAB11FIP1P1, TRAK1, AGO4, BNIP3P24, PTK6, CAST, GAREM1, NDUFS5P1, GNPTAB, KB-1562D12.3, SLK, SDR42E1, RP11-255H23.2, TP53INP1, RC3H1, LYPD6B, ADGB, ZFC3H1, ANKRD50, COX6CP14,
ITSN2, IRS1, DENND4C, FAM174B, ZNF626, ZNF107, BNIP3P10, CTNND1, SOS1, ZNF708, TP63, ZNF846, NCOA2, ARID2, BRWD1P3, BNIP3P40, DENND2D, SAMD12, GPD2, TSHZ2, FAT1, SKIL, ZNF75BP, ST3GAL5, BNIP3P8,
SPDYE16, ABHD2, AP000769.1, SNX13, TRIM4, RP11-123N4.4, NPAS2, SLC38A1, ZNF655, POU5F2, TBL1XR1, VPS13D, ENTPD3, AC007000.10, FER1L4, TMC7, PGAP1, INPP4A, AP004289.1, AC003989.4, RP11-235P11.1, BLCAP, AAK1, RELCH, ZNF586,
FNTA, ADAD1P2, RPS12P26, POC1B, FOXA1, FRG1KP, LCOR, ZNF28, ASH1L, ZNF528, ELF1, BRWD3, DDHD1, TRIM38, KTN1, POLR2J2, DHRS2, MINDY2, CEMIP2, CMYA5, EOGT, BLTP1, ZNF562, ARL4AP1, PSMD10P1,
TMEM165, MRTFB, SLX4IP, RP11-74D7.1, RP11-177N22.2, B4GALT4, IQANK1, CTD-2381F24.1, BNIP3P39, KDM4C, ZMYM2, PTBP3, LY75, ACAP2, ZNF800, ZNF561, RAB27B, RP11-8L18.3, SZT2, USF3, MTCYBP23, DENND4A, NT5C2, RP11-925D8.3, B4GALNT2,
MTND5P32, ZNF799, VPS8, BNIP3P25, RFX7, IL20RA, TRANK1, TMEM181, CHD2, RP11-453N18.1, ESRP1, RP11-632K20.7, AVL9, PRDM2, RWDD4P1, SLITRK6, PSD3, ZNF552, CD46, MAP4K5, ZNF468, ZNF252P, MON2, BROX, IRAG2,
RP11-108A14.2, RP11-354B3.1, DDI2, HEATR5B, GBP2, ICA1, ITCH, HECA, LNX2, FRY, PSME4, DDX18P5, ZNF33BP1, RP1-315G1.1, CTB-152G17.4, SORL1, LONP2, OSBPL2, CHD9, SACK1B, KARS1P1, TMPRSS4, FSTL4, PARP8, RP11-123C21.3,
RP11-162G10.1, CDH1, ATP7A, FOSL2, SMAD3, MR1, RP1-37M3.8, GS1-124K5.2, AC091492.2, SMG1P1, ARID1B, EEA1, ZNF81, HLA-DQA1, ZNF321P, RP11-556O9.4, STXBP5, FAM110C, SH3TC2, CYP4F12, ATF7IP, COG3, ZNF836, EDEM1, BIRC6
